Transcription factor: KLF11 (KLF transcription factor 11)
Organism: Homo sapiens
Source: UniBind robust binding sites (part 3 of 6)
Method: ChIP-seq peaks with a well-placed motif match, within 1000 bases of a transcription start site; from most of the collection's experiments

Genes with a site, most supported first, continued:
AC067852.5, TUBG1, RETREG3, TUBG2, PLEKHH3, CNTNAP1, CCR10, EZH1, RAMP2, RAMP2-AS1, CNTD1, COA3, AOC3, PTGES3L-AARSD1, RUNDC1, PTGES3L, RPL27, VAT1, BRCA1, NBR2, NBR1, ENSG00000267002, TMEM106A, LOC124904138, LINC00910,
RNU2-4P, ENSG00000288909, ARL4D, ETV4, WHSC1L2P, DUSP3, MPP3, MPP2, TMEM101, LSM12, G6PC3, HROB, TMUB2, ASB16-AS1, ATXN7L3, ATXN7L3-AS1, UBTF, ENSG00000288877, RUNDC3A, GRN, FAM171A2, GPATCH8, FZD2, DBF4B, GJC1,
EFTUD2, DNAAF19, KIF18B, ENSG00000267334, C1QL1, NMT1, DCAKD, PLCD3, ACBD4, HEXIM1, AC142472.1, HEXIM2, ENSG00000224505, HEXIM2-AS2, ENSG00000233483, ENSG00000267278, MAP3K14, ENSG00000267446, ARHGAP27, PLEKHM1, LINC02210, LINC02210-CRHR1, MAPT, KANSL1, KANSL1-AS1,
ARL17A, GOSR2, ENSG00000261886, ENSG00000262633, ENSG00000262879, CDC27, EFCAB13, ENSG00000263293, ENSG00000228782, ENSG00000291120, NPEPPS, KPNB1, KPNB1-DT, TBKBP1, LRRC46, MRPL10, SCRN2, SP6, SP2, ENSG00000264920, PNPO, ENSG00000234494, CDK5RAP3, NFE2L1, NFE2L1-DT,
CBX1, SNX11, HOXB2, HOXB-AS1, HOXB5, HOXB6, TTLL6, CALCOCO2, ATP5MC1, UBE2Z, ENSG00000248278, SNF8, ENSG00000289021, IGF2BP1, AC091133.3, PHOSPHO1, FLJ40194, ZNF652, ZNF652-AS1, PHB1, NXPH3, SPOP, SLC35B1, AC015795.1, FAM117A,
KAT7, DLX4, ITGA3, PICART1, PDK2, ENSG00000250282, SAMD14, H1-9P, ENSG00000249406, XYLT2, MRPL27, EME1, ENSG00000253102, MYCBPAP, AC021491.1, CACNA1G, ABCC3, ANKRD40, LUC7L3, TOB1, TOB1-AS1, SPAG9, NME1-NME2, NME1, NME2,
MBTD1, UTP18, COX11, STXBP4, MMD, TMEM100, PCTP, DGKE, C17orf67, COIL, SCPEP1, AKAP1, AKAP1-DT, MSI2, ENSG00000286732, CUEDC1, AC015813.4, VEZF1, ENSG00000280233, SRSF1, ENSG00000266086, DYNLL2, DYNLL2-DT, TSPOAP1-AS1, SUPT4H1,
MTMR4, ENSG00000289147, LOC124904154, ENSG00000290039, RAD51C, TEX14, IGBP1C, TRIM37, LOC124904039, PRR11, SKA2, YPEL2, DHX40, VMP1, PTRH2, RNFT1, RNFT1-DT, HEATR6, ENSG00000267416, LOC100996660, AC025048.7, AC025048.1, USP32, APPBP2, ENSG00000259349,
BCAS3, TBX2, AC005746.2, ENSG00000267280, LINC02875, BRIP1, INTS2, MED13, ENSG00000289293, METTL2A, MRC2, LOC107985020, TANC2, AC005972.3, CYB561, DCAF7, ENSG00000288894, MAP3K3, STRADA, CCDC47, DDX42, SMARCD2, TCAM1P, PRR29, ERN1,
ENSG00000289957, SNORD104, SNHG25, SNORA50C, ENSG00000281311, TEX2, POLG2, DDX5, CEP95, SMURF2, ENSG00000291117, AMZ2P1, GNA13, AXIN2, CEP112, PRKCA, HELZ, ENSG00000266473, PSMD12, PITPNC1, NOL11, BPTF, C17orf58, KPNA2, ENSG00000237854,
LOC124904048, ENSG00000291214, AMZ2, AC005332.1, WIPI1, PRKAR1A, LINC01482, FAM20A, PRO1804, KCNJ2, KCNJ2-AS1, ENSG00000227036, LINC02003, SLC39A11, SSTR2, ENSG00000264860, COG1, VCF1, MTNAP1, CDC42EP4, TTYH2, MGC16275, GPRC5C, NHERF1, ENSG00000266036,
MIR3615, NAT9, SLC38A12, FDXR, CDR2L, MRPL58, ATP5PD, KCTD2, SLC16A5, ARMC7, NT5C, ENSG00000279035, JPT1, SUMO2, NUP85, MRPS7, GGA3, MIF4GD, MIF4GD-DT, SLC25A19, GRB2, ENSG00000265342, MIR3678, TMEM94, CASKIN2,
TSEN54, LLGL2, RECQL5, SAP30BP, GALK1, H3-3B, WBP2, TRIM65, AC087289.2, MRPL38, FBF1, ACOX1, TEN1, TEN1-CDK3, EXOC7, FOXJ1, RNF157-AS1, RNF157, UBALD2, PRPSAP1, SPHK1, AANAT, UBE2O, RHBDF2, PRCD,
SNHG16, AC015802.4, ST6GALNAC2, LOC105274304, MXRA7, AC005837.4, JMJD6, METTL23, MFSD11, SRSF2, MIR636, SEC14L1, SEPTIN9, SEPTIN9-DT, LOC112268198, LINC01987, TNRC6C, TMC6, SYNGR2, TK1, AFMID, BIRC5, ENSG00000267737, SOCS3, SOCS3-DT,
PGS1, CYTH1, USP36, TIMP2, CANT1, C1QTNF1, ENGASE, CBX2, CBX8, CBX4, LINC01978, AC100791.3, TBC1D16, CCDC40, GAA, EIF4A3, ENSG00000279259, SLC26A11, SGSH, ENDOV, RNF213-AS1, AC120024.1, BAIAP2, BAIAP2-DT, CEP131,
TEPSIN, NDUFAF8, SLC38A10, ENSG00000185168, RENO1, AC110285.5, ENSG00000278200, ENSG00000289140, ACTG1, ENSG00000289182, AC139149.1, FAAP100, NPLOC4, TSPAN10, CCDC137, OXLD1, HGS, ARL16, SLC25A10, MCRIP1, ARHGDIA, ANAPC11, ALYREF, PCYT2, SIRT7,
MAFG, MILIP, PYCR1, ASPSCR1, LRRC45, CENPX, RAC3, DCXR, DCXR-DT, GPS1, RFNG, FASN, CCDC57, CSNK1D, ENSG00000287737, AC132872.1, LINC01970, SECTM1, HEXD, OGFOD3, CYBC1, AC132938.6, NARF, NARF-AS2, FOXK2,
WDR45B, ENSG00000279613, RAB40B, ENSG00000289945, FN3KRP, ENSG00000263063, TBCD, QTGAL, AC144831.1, USP14, THOC1, ENSG00000263884, TYMS, ENSG00000176912, ENOSF1, YES1, AP000894.4, NDC80, METTL4, SMCHD1, CBX3P2, LPIN2, MYL12A, AP005329.3, MYL12B,
MYL12-AS1, TGIF1, ZBTB14, EPB41L3, ARHGAP28, ENSG00000266441, RAB12, MTCL1, NDUFV2, ENSG00000265257, ENSG00000288939, TWSG1, TWSG1-DT, AP001033.3, RALBP1, AP005432.2, PPP4R1, VAPA, AC006238.1, APCDD1, NAPG, CHMP1B, IMPA2, ENSG00000266955, CIDEA,
ENSG00000280302, ENSG00000289550, AP005264.1, TUBB6, AFG3L2, PRELID3A, SPIRE1, PSMG2, CEP76, PTPN2, SEH1L, CEP192, ENSG00000266969, RNMT, MIMS1, ZNF519, ROCK1, GREB1L, GREB1L-DT, ESCO1, ABHD3, MIB1, GATA6, GATA6-AS1, RBBP8,
AC090912.1, MIR4741, AC011731.1, SLC35D4, RIOK3, RMC1, NPC1, LAMA3, TTC39C, CABYR, OSBPL1A, ENSG00000264345, SS18, TAF4B, KCTD1, AQP4-AS1, CDH2, TRAPPC8, RNF125, ENSG00000263917, RNF138, ENSG00000265008, GAREM1, LOC112268208, MAPRE2,
ZNF397, ZSCAN30, ZNF271P, AC011815.1, ZNF24, ZNF396, INO80C, ENSG00000267140, ENSG00000289891, RMP24, ENSG00000278986, RPRD1A, MOCOS, COSMOC, FHOD3, TPGS2, KIAA1328, MIR924HG, PIK3C3, EPG5, PSTPIP2, ATP5F1A, HAUS1, ARK2N, KATNAL2,
HDHD2, IER3IP1, ENSG00000267228, SMAD2, ENSG00000286583, DYM, C18orf32, AC100778.3, MIR1539, LIPG, ACAA2, SCARNA17, ENSG00000252139, ENSG00000267322, CFAP53, MBD1, CXXC1, SKA1, ME2, SMAD4, ENSG00000289868, MEX3C, MBD2, POLI, ENSG00000277324,
C18orf54, STARD6, TCF4, LOC105372126, TXNL1, WDR7, ONECUT2, FECH, NARS1, ATP8B1, NEDD4L, MALT1, MALT1-AS1, SEC11C, LMAN1, PMAIP1, CDH20, RELCH, PIGN, ZCCHC2, AC064801.1, PHLPP1, KDSR, KDSR-DT, VPS4B,
HMSD, SERPINB8, LOC105372165, DSEL, DSEL-AS1, TMX3, RTTN, LOC105372180, TIMM21, FBXO15, CYB5A, CNDP2, ZNF407, ZNF407-AS1, PTGR3, MBP, ATP9B, CTDP1, CTDP1-DT, AC068473.5, SLC66A2, TXNL4A, RBFA, AC090360.1, ADNP2,
PARD6G-AS1, PARD6G, MIER2, MADCAM1, TPGS1, ENSG00000266933, CDC34, BSG, POLRMT, FGF22, RNF126, AC004156.1, FSTL3, ENSG00000267530, LOC101928450, PTBP1, PRTN3, ELANE, CFD, MED16, RNU6-9, R3HDM4, WDR18, AC004528.1, TMEM259,
RNU6-2, CNN2, ABCA7, ARHGAP45, POLR2E, GPX4, SBNO2, STK11, CBARP, ENSG00000267778, CIRBP, CIRBP-AS1, FAM174C, PWWP3A, ENSG00000248015, GAMT, DAZAP1, RPS15, APC2, C19orf25, REEP6, PCSK4, PLK5, AC027307.1, ADAMTSL5,
MEX3D, MBD3, UQCR11, ENSG00000267059, TCF3, ATP8B3, KLF16, AC012615.1, ABHD17A, ADAT3, SCAMP4, CSNK1G2, BTBD2, MKNK2, IZUMO4, MOB3A, AP3D1, DOT1L, PLEKHJ1, SF3A2, MIR6789, OAZ1, ENSG00000273734, SPPL2B, LSM7,
LMNB2, LINC01775, GADD45B, AC092068.2, SGTA, THOP1, ZNF555, ZNF57, ZNF77, ENSG00000288906, TLE6, TLE2, TLE5, NFIC, SMIM24, FZR1, MFSD12, AC005786.2, HMG20B, TBXA2R, CACTIN-AS1, CACTIN, TJP3, DAPK3, EEF2,
PIAS4, ZBTB7A, MAP2K2, CREB3L3, SIRT6, ANKRD24, YJU2, ENSG00000280247, CHAF1A, UBXN6, AC011498.1, HDGFL2, PLIN5, TIPE1, MYDGF, DPP9, TICAM1, PLIN3, UHRF1, LOC105372253, SAFB2, SAFB, RPL36, HSD11B1L, MICOS13,
CATSPERD, LONP1, DUS3L, NRTN, NDUFA11, VMAC, ENSG00000267314, ENSG00000267740, RANBP3, RANBP3-DT, ENSG00000267299, RFX2, ENSG00000284490, MLLT1, CLPP, AC011491.3, ALKBH7, GTF2F1, ENSG00000214347, MIR6790, KHSRP, SLC25A23, TNFSF9, C3, SH2D3A,
ZNF557, MBD3L3, INSR, ARHGEF18, ENSG00000267852, PEX11G, ENSG00000267952, MCOLN1, PNPLA6, XAB2, PET100, ENSG00000268400, TRAPPC5, EVI5L, PRR36, MAP2K7, AC010336.1, SNAPC2, TIMM44, AC010336.8, ELAVL1, ENSG00000289255, CD320, ENSG00000167774, RPS28,
NDUFA7, KANK3, ANGPTL4, RAB11B, MIR4999, RAB11B-AS1, MARCHF2, HNRNPM, ENSG00000279827, ZNF414, ADAMTS10, ZNF558, MBD3L1, AC008734.2, ZNF699, ZNF559, ZNF559-ZNF177, ENSG00000283108, ZNF561, ZNF561-AS1, ZNF562, ENSG00000196605, FBXL12, LOC124900430, RPL10P15,
UBL5, PIN1, PIN1-DT, OLFM2, COL5A3, SHFL, PPAN, PPAN-P2RY11, DNMT1, MIR4322, MRPL4, ICAM5, ICAM4-AS1, ENSG00000167807, FDX2, RAVER1, AC114271.1, TYK2, CDC37, MIR1181, PDE4A, KEAP1, S1PR5, ATG4D, KRI1,
CDKN2D, SLC44A2, ILF3, ILF3-DT, QTRT1, DNM2, MIR638, TMED1, C19orf38, CARM1, SMARCA4, LDLR, SPC24, KANK2, DOCK6, RAB3D, TMEM205, CCDC159, PLPPR2, SWSAP1, AC024575.1, EPOR, PRKCSH, ODAD3, ZNF653,
ENSG00000267477, ECSIT, CNN1, ELOF1, ZNF627, ZNF833P, ENSG00000289985, ZNF823, ZNF441, ZNF491, AC008543.5, ZNF440, ZNF439, ZNF69, ZNF700, ENSG00000267179, ZNF763, ZNF433-AS1, ENSG00000286098, ZNF433, ENSG00000257355, ZNF878, ZNF844, ENSG00000214189, ENSG00000290812,
ZNF20, ENSG00000213297, ZNF625, ZNF136, ZNF44, ZNF563, ZNF442, ZNF799, ENSG00000268744, ZNF443, ENSG00000268870, ZNF709, ENSG00000269755, ENSG00000196826, ZNF564, ZNF791, ZNF490, ENSG00000269242, MAN2B1, WDR83, WDR83OS, ENSG00000269590, DHPS, ENSG00000285589, FBXW9,
TRIR, GET3, HOOK2, JUNB, PRDX2, THSD8, RNASEH2A, RTBDN-AS1, DNASE2, AC020934.2, GCDH, SYCE2, MIR5695, FARSA, CALR, RAD23A, DAND5, NFIX, LYL1, TRMT1, NACC1, STX10, IER2, YJU2B, MRI1,
C19orf53, AC008686.1, ZSWIM4, BRME1, CC2D1A, PODNL1, DCAF15, RFX1, AC022098.4, IL27RA, AC022098.2, PRKACA, SMIM46, ASF1B, ADGRL1-AS1, AC011509.3, ENSG00000266913, ADGRE5, DDX39A, PKN1, PTGER1, GIPC1, DNAJB1, TECR, MIR639,
NDUFB7, ADGRE3, ZNF333, SYDE1, HACL2, NOTCH3, AKAP8, AC005785.1, AKAP8L, WIZ, MIR1470, CYP4F22, CYP4F12, CYP4F11, TPM4, RAB8A, FAM32A, AP1M1, AC020911.3, ENSG00000289333, KLF2-DT, KLF2, EPS15L1, ENSG00000289330, C19orf44,
CALR3, CHERP, AC008764.6, SLC35E1, LOC105372295, MED26, ENSG00000141979, TMEM38A, SMIM7, ENSG00000268790, SIN3B, MYO9B, HAUS8, USE1, OCEL1, NR2F6, BABAM1, ENSG00000269307, MRPL34, ABHD8, DDA1, ANO8, GTPBP3, MVB12A, AC010319.3,
TMEM221, SLC27A1, PGLS, PGLS-DT, COLGALT1, MAP1S, FCHO1, RPL18A, ARRDC2, MAST3, PIK3R2, ENSG00000268173, IFI30, MPV17L2, RAB3A, AC005759.1, PDE4C, IQCN, JUND, MIR3188, LSM4, PGPEP1, GDF15, MIR3189, ISYNA1,
ELL, FKBP8, KXD1, UBA52, REX1BD, KLHL26, UPF1, COPE, DDX49, HOMER3, ENSG00000269019, SUGP2, ARMC6, SLC25A42, ENSG00000288837, ENSG00000213999, ENSG00000064489, RFXANK, BORCS8, NR2C2AP, SUGP1, MAU2, GATAD2A, TSSK6, NDUFA13,
ENSG00000258674, CILP2, PBX4, GMIP, ATP13A1, ZNF101, ZNF14, ENSG00000266904, ZNF56P, ZNF506, ENSG00000267581, ZNF253, ZNF93, ZNF682, ZNF90, ZNF486, ENSG00000267383, ZNF826P, ZNF737, ZNF626, ENSG00000269110, ZNF66, ENSG00000289297, ZNF430, ZNF708,
ZNF738, ZNF493, ZNF429, AC123912.1, ZNF100, ZNF43, ZNF257, ZNF492, ZNF730, AC074135.1, ZNF724, ENSG00000269107, ENSG00000283201, AC092329.4, ZNF91, ZNF681, ZNF254, LINC00662, LINC02987, UQCRFS1, UQCRFS1-DT, POP4, C19orf12, ENSG00000289030, CCNE1,
URI1, TSHZ3, ENSG00000267662, ZNF507, DPY19L3, DPY19L3-DT, PDCD5, ANKRD27, RGS9BP, NUDT19, ENSG00000267475, CEP89, FAAP24, RHPN2, GPATCH1, AC008738.1, ENSG00000289378, CEBPA, CEBPA-DT, CEBPG, PEPD, KCTD15, LSM14A, GARRE1, AC010504.1,
PDCD2L, UBA2, LOC124904695, WTIP, SCGB2B2, ZNF302, ENSG00000279329, ZNF181, AC020910.5, ZNF599, ZNF30, ENSG00000270876, ZNF792, GRAMD1A, ENSG00000269303, ENSG00000221857, FXYD1, ENSG00000279619, FXYD5, ENSG00000288942, DMKN, TMEM147, TMEM147-AS1, AD000090.1, HAUS5,
HAUS5-DT, RBM42, COX6B1, KMT2B, IGFLR1, U2AF1L4, ENSG00000188223, PSENEN, ENSG00000267120, LIN37, PROSER3, ARHGAP33, KIRREL2, APLP1, NFKBID, ENSG00000280194, LRFN3, SDHAF1, SYNE4, ALKBH6, ENSG00000248101, LOC101927572, CLIP3, WDR62, THAP8,
TBCB, POLR2I, CAPNS1, COX7A1, ZNF146, ZNF565, ZFP14, ZFP82, AC092295.1, ZNF260, ZNF529, ZNF529-AS1, ZNF382, ZNF461, ZNF567, ENSG00000225975, ZNF790, ZNF345, ENSG00000291239, ZNF568, ZNF420, AC010632.1, ZNF585B, ZNF383, LINC01535,
ZNF875, ZNF570, ZNF569, ZNF793, ZNF793-AS1, ZNF540, ZNF571, ZFP30, ZNF607, ENSG00000267552, ZNF573, ENSG00000267422, SIPA1L3, WDR87, DPF1, YIF1B, KCNK6, CATSPERG, AC005625.1, PSMD8, GGN, SPRED3, TSLIG3C, MAP4K1, EIF3K,
ACTN4, CAPN12, ECH1, HNRNPL, SIRT2, NFKBIB, SARS2, MRPS12, ENSG00000269547, FBXO17, AC011455.6, FBXO27, PAK4, GMFG, SAMD4B, AC011445.2, PAF1, MED29, ENSG00000288919, ZFP36, PLEKHG2, RPS16, SUPT5H, TIMM50, DYRK1B,
FBL, PSMC4, MAP3K10, AKT2, PLD3, C19orf47, PRX, SERTAD1, AC010271.2, SERTAD3, BLVRB, SPTBN4, SHKBP1, LTBP4, NUMBL, COQ8B, SNRPA, ACTMAP, RAB4B, ENSG00000171570, EGLN2, CYP2T1P, AXL, HNRNPUL1, CCDC97,
LOC105372401, TGFB1, TMEM91, B9D2, ENSG00000255730, EXOSC5, BCKDHA, B3GNT8, DMAC2, AC243960.3, ENSG00000289298, RPS19, ARHGEF1, RABAC1, ATP1A3, ENSG00000285505, ZNF574, ENSG00000289115, POU2F2, ENSG00000254887, MIR4323, DEDD2, ZNF526, GSK3A, ENSG00000279539,
ERF, ENSG00000268643, CIC, PAFAH1B3, PRR19, MEGF8, ENSG00000213904, PHLDB3, ZNF575, ETHE1, XRCC1, PINLYP, ZNF576, IRGQ, SRRM5, CADM4, SMG9, ZNF283, ZNF45, ZNF155, ZNF223, ZNF226, AC138470.2, ZNF235, ENSG00000267173,
ZNF285, ENSG00000267188, ZNF229, ZNF180, PVR, MIR8085, BCAM, NECTIN2, TOMM40, ENSG00000267282, APOE, CLPTM1, RELB, CLASRP, PPP1R37, ENSG00000267348, TRAPPC6A, BLOC1S3, MARK4, ERCC2, PPP1R13L, POLR1G, ERCC1, FOSB, RTN2,
PPM1N, VASP, OPA3, EML2, MIR330, EML2-AS1, QPCTL, SNRPD2, ENSG00000279407, FBXO46, ENSG00000267395, DMWD, SYMPK, IRF2BP1, MYPOP, CCDC61, HIF3A, CCDC8, PNMA8A, PPP5D1P, CALM3, ENSG00000279161, DACT3, DACT3-AS1, PRKD2,
STRN4, FKRP, SLC1A5, AC008622.2, ARHGAP35, NPAS1, TMEM160, SAE1, BBC3, LOC124904731, CCDC9, AC008532.1, INAFM1, DHX34, ENSG00000288827, SLC8A2, NAPA, ZNF541, BICRA, BICRA-AS2, EHD2, NOP53, SELENOW, LIG1, ZSWIM9,
ZNF114, ENSG00000268186, ODAD1, EMP3, SYNGR4, TMEM143, KDELR1, GRWD1, CYTH2, LOC105372430, SPHK2, RPL18, AC022154.1, DBP, SEC1P, CA11, HSD17B14, PLEKHA4, PPP1R15A, NUCB1, DHDH, BAX, FTL, GYS1, RUVBL2,
LHB, SAXO3, CGB7, ENSG00000283251, SNRNP70, LIN7B, PPFIA3, C19orf73, TRPM4, AC011450.1, DKKL1, PIH1D1, FLT3LG, ENSG00000273189, RPL13A, RPS11, FCGRT, RCN3, PRRG2, NOSIP, BCL2L12, IRF3, PRMT1, CPT1C, AC011495.3,
AP2A1, LOC105372435, FUZ, MED25, PTOV1, PTOV1-AS1, PNKP, AKT1S1, IL4I1, ATF5, NUP62, VRK3, ZNF473, ZNF473CR, ZNF473-AS1, ENSG00000287001, MYH14, KCNC3, NR1H2, POLD1, GARIN5A, EMC10, JOSD2, C19orf48P, CTU1,
ENSG00000267905, ENSG00000268889, ENSG00000269388, LINC01530, ZNF613, ZNF615, ZNF432, AC011468.5, ZNF841, ZNF616, PPP2R1A, ZNF836, ENSG00000267827, AC010320.1, ZNF766, ZNF610, ZNF880, ZNF528, ZNF528-AS1, ZNF578, AC010332.3, ZNF808, ZNF701, LOC137778871, ZNF83,
LOC122539214, ZNF611, ZNF600, ZNF28, ZNF468, ZNF320, ZNF888, ENSG00000269646, ZNF321P, ZNF816, ZNF816-ZNF321P, ZNF702P, ZNF160, ZNF415, ZNF347, ZNF665, ENSG00000291131, ZNF677, ZNF845, ZNF525, ZNF765, ZNF761, TPM3P9, ZNF813, ZNF331,
MYADM, PRKCG, PRPF31, TFPT, CNOT3, LENG1, TSEN34, ENSG00000224579, LENG8, LENG8-AS1, LENG9, CDC42EP5, RDH13, EPS8L1, ENSG00000267110, DNAAF3, LOC124904795, SYT5, HSPBP1, BRSK1, KMT5C, AC020922.4, COX6B2, RPL28, UBE2S,
ISOC2, ZNF628, ENSG00000269859, NAT14, SSC5D, ZNF579, ZNF524, FIZ1, ZNF865, ZNF784, ZNF581, CCDC106, U2AF2, EPN1, AC008735.2, ZNF787, ZNF444, ZSCAN5A, ZSCAN5A-AS1, AC006116.9, ZNF542P, ZNF667-AS1, ZNF667, ZNF471, ZFP28,
ZFP28-DT, ZNF470, ZNF470-DT, ZNF264, ZNF805, ZNF460, ZNF460-AS1, ZNF543, ZNF304, AC005261.2, ZNF547, TRAPPC2B, ENSG00000268133, ZNF548, ENSG00000269533, ZNF17, ZNF749, ZNF772, ENSG00000268163, ENSG00000268266, ZNF419, ENSG00000268107, ZNF773, ZNF549, ZNF550,
ZNF416, ZIK1, ZNF530, ZNF134, ZNF211, TPRG1LP1, ZNF671, ZNF776, ZNF552, ZNF814, ZNF418, ZNF256, ZNF135, ZSCAN18, ZNF329, LOC124904784, ZNF274, ZNF544, ENSG00000283515, ZNF8-ERVK3-1, ZNF8-DT, ZNF8, ZSCAN22, LOC105372480, A1BG-AS1,
ZNF497, ENSG00000252211, ENSG00000268230, ENSG00000269054, ZNF837, RPS5, MIR4754, ZNF584, ENSG00000232098, ZNF132, ENSG00000269473, ZNF324B, ZNF324, ZNF446, AC012313.7, SLC27A5, ZBTB45, TRIM28, RN7SL525P, CHMP2A, ENSG00000267858, MZF1, RPL23AP79, SH3YL1, ACP1,
TMEM18, TMEM18-DT, ENSG00000223751, LINC01115, ENSG00000290112, EIPR1, ADI1, LOC124907725, RNASEH1, RNASEH1-DT, ENSG00000286905, RPS7, LOC124907726, ENSG00000236008, ID2, KIDINS220, MBOAT2, ENSG00000290023, AC093904.1, ITGB1BP1, CPSF3, IAH1, ADAM17, ENSG00000271855, YWHAQ,
TAF1B, KLF11, RRM2, HPCAL1, LOC101929691, ODC1, ENSG00000257135, PDIA6, FLJ33534, CIMIP5, E2F6, NTSR2, AC012456.2, LPIN1, TRIB2, LRATD1, NBAS, DDX1, CYRIA, RAD51AP2, VSNL1, SMC6, GEN1, KCNS3, RDH14,
LINC01376, MIR4757, OSR1, LINC00954, WDR35, WDR35-DT, MATN3, LAPTM4A, ENSG00000223734, SDC1, PUM2, RHOB, ENSG00000290108, ATAD2B, UBXN2A, WDCP, SF3B6, FAM228B, TP53I3, PFN4, NCOA1, CENPO, PTRHD1, ADCY3, DNAJC27,
DNAJC27-AS1, EFR3B, DNMT3A, ENSG00000289567, DTNB, ASXL2, KIF3C, RAB10, HADHA, HADHB, ENSG00000286707, SELENOI, ADGRF3, KCNK3, SLC35F6, CENPA, MAPRE3, AGBL5, AGBL5-AS1, OST4, EMILIN1, ABHD1, PREB, CAD, SLC30A3,
UCN, MPV17, GTF3C2, GTF3C2-AS2, EIF2B4, SNX17, ZNF513, PPM1G, NRBP1, IFT172, FNDC4, ZNF512, ENSG00000259080, CCDC121, GPN1, MRPL33, BABAM2, RBKS, FOSL2, LOC100505774, PPP1CB, TRMT61B, WDR43, CLIP4, ALK,
YPEL5, LBH, MEMO1, DPY30, ENSG00000288937, SPAST, SLC30A6, SLC30A6-DT, TTC27, ENSG00000119812, FEZ2, STRN, HEATR5B, GPATCH11, EIF2AK2, SULT6B1, CEBPZOS, NDUFAF7, CEBPZ, CDC42EP3, CYP1B1, CYP1B1-AS1, ATL2, ENSG00000271443, HNRNPLL,
GALM, SRSF7, GEMIN6, SOS1, MAP4K3, MAP4K3-DT, PKDCC, EML4, COX7A2L, AC010883.3, ZFP36L2, LINC01126, PLEKHH2, C1GALT1C1L, LRPPRC, ENSG00000288707, PPM1B, ENSG00000273106, ENSG00000285542, SIX2, SRBD1, RHOQ, ATP6V1E2, CRIPT, PIGF,
SOCS5, ENSG00000222005, TTC7A, MCFD2, CALM2, ENSG00000273269, MSH2, KCNK12, MSH6, FBXO11, LOC100506235, FOXN2, LOC105374593, PPP1R21, ENSG00000272663, STON1-GTF2A1L, STON1, NRXN1, NRXN1-DT, ERLEC1, ENSG00000115239, PSME4, ACYP2, ENSG00000289065, CIMIP6,
SPTBN1, EML6, RTN4, ENSG00000227799, MTIF2, PRORSD1P, CCDC88A, PPP4R3B-DT, PPP4R3B, PNPT1, EFEMP1, CCDC85A, VRK2, AC068193.1, FANCL, AC007250.1, BCL11A, PAPOLG, PUS10, PEX13, SANBR, ENSG00000212978, DEMA1, USP34, USP34-DT,
XPO1, LOC107985767, ENSG00000289855, FAM161A, ENSG00000289247, CCT4, COMMD1, B3GNT2, TMEM17, EHBP1, MDH1, WDPCP, UGP2, ENSG00000289943, VPS54, PELI1, AC012368.1, AFTPH, ENSG00000260101, ENSG00000226756, SERTAD2, ENSG00000288986, LINC02245, SLC1A4, CEP68,
RAB1A, ACTR2, ENSG00000273763, SPRED2, LOC105369167, ENSG00000226819, ETAA1, LINC01829, C1D, PNO1, DNAAF10, PPP3R1, AC017083.1, APLF, FBXO48, GFPT1, NFU1, AAK1, ANXA4, GMCL1, MXD1, PCBP1, PCBP1-AS1, C2orf42, PCYOX1,
SNRPG, TIMCC, AC022201.2, VAX2, ENSG00000277764, ATP6V1B1-AS1, TEX261, LOC105374796, ENSG00000258881, NAGK, AC007881.3, MCEE, MPHOSPH10, PAIP2B, ZNF638, CYP26B1, EXOC6B, SFXN5, NOTO, SMYD5, PRADC1, CCT7, FBXO41, ALMS1, ENSG00000285068,
TPRKB, DUSP11, STAMBP, DGUOK, TET3, ENSG00000257800, BOLA3, BOLA3-DT, MOB1A, MTHFD2, AC073263.2, DCTN1, WDR54, ENSG00000159239, C2orf81, RTKN, INO80B, INO80B-WBP1, MOGS, AC005041.5, MRPL53, TTC31, CCDC142, LBX2, LBX2-AS1,
PCGF1, DOK1, LOXL3, SEMA4F, LOC102724497, HK2, HK2-DT, POLE4, EVA1A, SUCLG1, ENSG00000289076, DNAH6, ENSG00000186854, TMSB10, AC022210.2, TCF7L1, TGOLN2, ENSG00000290110, CAPG, SH2D6, AC062037.3, MAT2A, PARTICL, GGCX, VAMP8,
VAMP5, TMEM150A, USP39, C2orf68, ST3GAL5, ENSG00000232504, POLR1A, PTCD3, IMMT, AC009309.1, KDM3A, CHMP3, RNF103, RMND5A, RNU2-63P, LOC105374852, KRCC1, THNSL2, EIF2AK3, EIF2AK3-DT, RPIA, LOC107985911, ENSG00000291142, AQP7B, ZNF514,
ZNF892, ENSG00000289370, KCNIP3, FAHD2A, LINC03052, ENSG00000291126, ENSG00000291176, DUSP2, STARD7, ENSG00000204685, TMEM127, CIAO1, SNRNP200, AC021188.1, NCAPH, NEURL3, LOC105373496, ARID5A, KANSL3, LMAN2L, CNNM4, CNNM3, ENSG00000289135, ANKRD39, FAHD2B,
ENSG00000279791, ANKRD36, ANKRD36B, COX5B, ACTR1B, LOC124900516, TMEM131, VWA3B, INPP4A, TSGA10, AC079447.1, C2orf15, LIPT1, ENSG00000273155, MITD1, MRPL30, TXNDC9, EIF5B, REV1, PDCL3, NPAS2, ENSG00000289077, RPL31, AC016738.1, TBC1D8,
TBC1D8-AS1, CNOT11, RFX8, MAP4K4, ENSG00000281162, ENSG00000289167, IL1R1, IL36R, SLC9A2, SLC67A2, TMEM182, POU3F3, AC018730.1, MRPS9, MRPS9-AS2, UXS1, LINC01886, GCC2, LIMS1, GCC2-AS1, CCDC138, SEPTIN10, SOWAHC, NPHP1, MTLN,
BUB1, LOC105373554, BCL2L11, ANAPC1, MERTK, TMEM87B, AC093675.1, ZC3H8, ZC3H6, TTL, POLR1B, CHCHD5, SLC20A1, ENSG00000237753, CKAP2L, ZNG1B, RABL2A, RPL23AP7, SLC35F5, ACTR3, AC110769.2, CCDC93, ENSG00000279227, INSIG2, ENSG00000226856,
EN1, STEAP3, DBI, C2orf76, TMEM37, CFAP221, TMEM177, PTPN4, EPB41L5, TMEM185B, RALB, LOC124907880, AC067960.1, RNU4ATAC, ENSG00000265451, CLASP1, NIFK-AS1, NIFK, TSN, CNTNAP5, CNTNAP5-DT, GYPC, AC012508.1, AC012508.2, LOC105373604,
BIN1, ERCC3, AC068282.1, MAP3K2, MAP3K2-DT, LIMS2, SFT2D3, POLR2D, AMMECR1L, SAP130, UGGT1, ENSG00000289982, HS6ST1, LINC02572, ENSG00000286957, SMPD4, MZT2B, VMA22, IMP4, FAM168B, SMPD4BP, MZT2A, LINC03124, CDRT15P3, GPR39,
LYPD1, ENSG00000228721, MGAT5, CCNT2, ENSG00000224043, RAB3GAP1, R3HDM1, ZRANB3, MCM6, DARS1, DARS1-AS1, SPOPL, ENSG00000228043, QTMAN, ENSG00000232606, ENSG00000287115, ACVR2A, ORC4, MBD5, KIF5C, LYPD6, MMADHC, MMADHC-DT, RND3, RBM43,
NMI, RIF1, ARL5A, CACNB4, AC079790.1, STAM2, AC079790.2, FMNL2, ARL6IP6, PRPF40A, NR4A2, GPD2, ACVR1C, ACVR1, UPP2, PKP4, CCDC148, TANC1, WDSUB1, BAZ2B-AS1, MARCHF7, AC009961.1, CD302, AC009961.4, PLA2R1,
LINC02478, TANK, ENSG00000224467, FAP, GCA, COBLL1, AC019197.1, CSRNP3, TTC21B, SCN9A, SCN7A, B3GALT1, AC073050.1, STK39, CERS6, SPC25, PPIG, PHOSPHO2, CFAP210, ENSG00000213160, SSB, UBR3, ERICH2, ENSG00000234350, GORASP2,
TLK1, DCAF17, METTL8, CYBRD1, DYNC1I2, SLC25A12, HAT1, DLX2, DLX2-DT, ITGA6, PDK1, ENSG00000225205, MAP3K20, SP3, ENSG00000289296, AC016737.2, OLA1, LINC01305, GPR155, ENSG00000226853, WIPF1, CHRNA1, ATF2, MIR933, AC096649.1,
ATP5MC3, LNPK, LINC01116, LINC01117, NFE2L2, AC079305.1, AGPS, AGPS-DT, PDE11A, RBM45, OSBPL6, CHROMR, PRKRA, PJVK, FKBP7, ENSG00000237298, SESTD1, UBE2E3, ENSG00000236153, ITGA4, CERKL, DNAJC10, FRZB, NCKAP1, NUP35,
FSIP2, ENSG00000226747, ZC3H15, ITGAV, GULP1, WDR75, ENSG00000288866, SLC40A1, ANKAR, PMS1, ORMDL1, AKAP19, HIBCH, INPP1, NEMP2, NEMP2-DT, NAB1, AC006460.2, GLS, STAT1, MYO1B, MYO1B-AS1, NABP1, ENSG00000288900, ENSG00000233766,
TMEFF2, SLC39A10, DNAH7, STK17B, PGAP1, ANKRD44, ENSG00000225979, COQ10B, HSPE1, HSPD1, HSPE1-MOB4, MOB4, RFTN2, PLCL1, SATB2, SATB2-AS1, C2orf69, LOC101927687, TYW5, MAIP1, SPATS2L, KCTD18, SGO2, AOX1, ENSG00000284084,
ENSG00000290905, BZW1, BZW1-AS1, CLK1, ORC2, ENSG00000183308, NDUFB3, HYCC2, STRADB, TRAK2, TMEM237, AC007279.2, ALS2, FZD7, AC069148.1, SUMO1, NOP58, BMPR2, AC064836.3, FAM117B, ICA1L, NBEAL1, CYP20A1, ENSG00000289294, ABI2,
AC080075.1, RAPH1, NRP2, ENSG00000227946, NDUFS1, EEF1B2, ZDBF2, KLF7, MIR7845, CREB1, ENSG00000223725, METTL21A, CCNYL1, FZD5, IDH1, IDH1-AS1, PIKFYVE, UNC80, RPE, KANSL1L, AC006994.2, ACADL, CPS1, LANCL1, ERBB4,
IKZF2, AC079610.1, SPAG16, ENSG00000196096, BARD1, SNHG31, ATIC, FN1, ENSG00000230695, SMARCAL1, ENSG00000235042, RPL37A, RPL37A-DT, TNS1, TNS1-AS1, ARPC2, GPBAR1, AAMP, PNKD, TMBIM1, CATIP-AS1, ENSG00000288819, CTDSP1, USP37, CNOT9,
PLCD4, BCS1L, ZNF142, RNF25, STK36, TTLL4, LOC124906119, CDK5R2, CNPPD1, RETREG2, ENSG00000290093, ZFAND2B, ABCB6, ANKZF1, ATG9A, STK16, GLB1L, TUBA4A, TUBA4B, DNAJB2, MIR153-1, AC114803.1, DNPEP, GMPPA, AC053503.5,
CHPF, TMEM198, OBSL1, INHA, STK11IP, AC009955.2, LOC105373888, ENSG00000231802, EPHA4, AC079834.2, FARSB, MOGAT1, ACSL3, WDFY1, ENSG00000286239, MRPL44, CUL3, DOCK10, AC062015.1, RHBDD1, ENSG00000290086, COL4A4, COL4A3, MFF, MFF-DT,
AGFG1, MIR5703, SLC19A3, TRIP12, FBXO36, SP110, SP100, CAB39, AC009407.1, NUCLEOLIN, LINC00471, PTMA, ENSG00000289018, ENSG00000277986, COPS7B, PDE6D, DIS3L2, EIF4E2, TIGD1, MIR5001, EFHD1, GIGYF2, ATG16L1, USP40, HJURP,
TRPM8, SH3BP4, AGAP1, MLPH, ENSG00000289261, LRRFIP1, UBE2F, UBE2F-SCLY, SCLY, ESPNL, LINC02610, AC012485.1, PER2, ENSG00000283635, IFT54, ASB1, TWIST2, HDAC4, HDAC4-AS1, NDUFA10, COPS9, ANKMY1, DUSP28, CAPN10, CAPN10-DT,
AGXT, SNED1, ENSG00000225521, MTERF4, ENSG00000289253, PPP1R7, PASK, HDLBP, SEPTIN2, FARP2, STK25, ENSG00000289555, BOK, LOC105373974, ATG4B, THAP4, DTYMK, ING5, D2HGDH, ENSG00000233806, FAM240C, ENSG00000289556, LINC03100, ENSG00000291147, C20orf96,
ZCCHC3, NRSN2, NRSN2-AS1, TRIB3, RBCK1, CSNK2A1, FAM110A, PSMF1, AL110114.1, C20orf202, RAD21L1, SNPH, SDCBP2, SDCBP2-AS1, NSFL1C, STK35, SNRPB, ZNF343, NOP56, MIR1292, PTPRA, MRPS26, LZTS3, ENSG00000289183, DDRGK1,
SLC4A11, AL109976.1, DNAAF9, ATRN, ADAM33, ADISSP, CDC25B, ENSG00000274949, MAVS, PANK2, ENSG00000229539, AL031670.1, RNF24, SMOX, ADRA1D, PRNP, RASSF2, SLC23A2, TMEM230, PCNA, CDS2, CHGB, TRMT6, MCM8, ENSG00000286235,
CRLS1, MCM8-AS1, TMX4, ENSG00000229766, ENSG00000182621, JAG1, BTBD3, TASP1, ESF1, NDUFAF5, SEL1L2, MACROD2, KIF16B, DSTN, RRBP1, SNX5, MGME1, ZNF133, DZANK1, POLR3F, RBBP9, SEC23B, SMIM26, ENSG00000284776, DTD1,
RIN2, AL121761.1, CFAP61, CRNKL1, KIZ, XRN2, AL117332.1, ENSG00000230400, LOC124904963, THBD, NXT1, ENSG00000234832, LINC01431, GZF1, NAPB, CST3, APMAP, AL035661.2, ACSS1, ENTPD6, ABHD12, GINS1, NINL, NANP, ZNF337-AS1,
ZNF337, ENSG00000226465, FRG1CP, ENSG00000291100, FRG1BP, HM13-AS1, ID1, ENSG00000289875, BCL2L1, PDRG1, TM9SF4, KIF3B, ENSG00000287850, ASXL1, NOL4L, DNMT3B, MAPRE1, CDK5RAP1, ENSG00000288878, SNTA1, CBFA2T2, ACTL10, NECAB3, AL121906.1, E2F1,
PXMP4, CHMP4B, ZNF341-AS1, RALY, RALY-AS1, XPOTP1, AHCY, DYNLRB1, MAP1LC3A, TP53INP2, NCOA6, GGT7, ACSS2, MYH7B, GSS, PROCR, MMP24OS, ENSG00000235214, EIF6, GDF5, CEP250, ERGIC3, SPAG4, CPNE1, RBM12,
RBM39, ENSG00000289872, PHF20, AL035420.1, NORAD, AL035420.3, EPB41L1, AAR2, DLGAP4, MYL9, TGIF2, DLGAP4-AS1, TGIF2-RAB5IF, RAB5IF, DSN1, MTCL2, SAMHD1, RBL1, AL136172.1, MROH8, RPN2, MANBAL, SRC, BLCAP, AL109614.1,
CTNNBL1, VSTM2L, TTI1, RPRD1B, TGM2, AL391095.3, SNHG11, RALGAPB, ACTR5, SACK1D, DHX35, ENSG00000261431, AL023803.3, MAFB, TOP1, PLCG1, PLCG1-AS1, ZHX3, LPIN3, CHD6, ENSG00000237555, SRSF6, ENSG00000288000, L3MBTL1, MYBL2,
TOX2, JPH2, OSER1, OSER1-DT, FITM2, TTPAL, SERINC3, PKIG, ADA, CCN5, YWHAB, AL008725.1, PABPC1L, TOMM34, STK4, STK4-DT, SDC4, SYS1, SYS1-DBNDD2, DBNDD2, WFDC2, DNTTIP1, WFDC3, ACOT8, ZSWIM3
